Complex Regional Pain Syndromes
Homo sapiens, Harmonizome dataset DisGeNET Gene-Disease Associations

Link: https://www.disgenet.org/browser/0/1/0/C0458219
Set type: disease
Association: gene-disease associations curated from genetic association studies
Measurement: genetic association by data aggregation from genome-wide association and other genetic association studies

Genes (42):
HLA-DRB1, ADAMTS1, TWIST1, IL10, KRT16, GNAO1, ITGAM, KNG1, MAPK8, MME, GABPA, CSF3, STAT5B, DDR1, CCL2, IL1R1, STAT5A, ADRB2, STAT3, ZNF35, IL1B, HLA-DQB1, NFE2L2, HLA-DQB2, MMP9,
TSPO, POMC, CRHR1, CREBBP, B3GAT1, LAMC2, TWSG1, MBP, CD160, SCN9A, HLA-B, IL1RN, ACE, CSF2, MCF2L2, IL6, CALCA
